Organism: Rattus norvegicus
Source: miRDB v6.0
Method: targets predicted by MirTarget, scored from 50 to 100; a score above 80 is most likely real

Predicted targets, score 80 to 90 (32):
- Mylk (myosin light chain kinase)
- Tfg (trafficking from ER to golgi regulator)
- Jup (junction plakoglobin)
- Slx1b (SLX1 homolog B, structure-specific endonuclease subunit)
- Pogk (pogo transposable element derived with KRAB domain)
- Sh2b3 (SH2B adaptor protein 3)
- Acsl4 (acyl-CoA synthetase long-chain family member 4)
- Pcyt1a (phosphate cytidylyltransferase 1A, choline)
- Mrpl15 (mitochondrial ribosomal protein L15)
- Nsd1 (nuclear receptor binding SET domain protein 1)
- Ppp4r1 (protein phosphatase 4, regulatory subunit 1)
- Fcsk (fucose kinase)
- Mtmr11 (myotubularin related protein 11)
- Smurf2 (SMAD specific E3 ubiquitin protein ligase 2)
- Sh3gl1 (SH3 domain containing GRB2 like 1, endophilin A2)
- Tm9sf2 (transmembrane 9 superfamily member 2)
- Tnfrsf26 (tumor necrosis factor receptor superfamily, member 26)
- Klhl29 (kelch-like family member 29)
- F3 (coagulation factor III, tissue factor)
- Plpp4 (phospholipid phosphatase 4)
- Vezf1 (vascular endothelial zinc finger 1)
- Acsl1 (acyl-CoA synthetase long-chain family member 1)
- Kitlg (KIT ligand)
- Gorab (golgin, RAB6-interacting)
- Baz1a (bromodomain adjacent to zinc finger domain, 1A)
- Dram1 (DNA-damage regulated autophagy modulator 1)
- Lpar1 (lysophosphatidic acid receptor 1)
- Cltc (clathrin heavy chain)
- Inpp5a (inositol polyphosphate-5-phosphatase A)
- Dync1h1 (dynein cytoplasmic 1 heavy chain 1)
- Tnfrsf21 (TNF receptor superfamily member 21)
- Zfp458 (zinc finger protein 458)

Predicted targets, score 90 to 100 (6):
Pla2g4a, Nckap1, Itpk1, Rab9b, Csnk1g3, Col3a1

Transcript models since retired from RefSeq, score 80 or more (1):
- NM_001107868

microRNA: rno-miR-3592
